D-serine ammonia-lyase activity
Arabidopsis thaliana, Gene Ontology annotations

Catalysis of the reaction: D-serine = pyruvate + NH4+.

Identifier: GO:0008721
Parent terms: is a ammonia-lyase activity
Aspect: molecular function
Evidence codes: IBA biological aspect of ancestor; IDA direct assay; IEA electronic annotation

Genes annotated directly (1):
- SR (serine racemase): enables, IDA PMID:16483618; IEA; IBA
